Gene list: PMC7940623-41467 2021 21725 MOESM11 ESM.xlsx-Extended Data Table 9 regulons-FOS FOS
Species: Homo sapiens
Database: Enrichr library Rummagene transcription factors
Study: PMC7940623
Set type: gene sets mined from supplementary tables of open-access papers
Resource: https://rummagene.com/

Genes (26):
RGCC, DUSP1, NINL, CALD1, VIM, SOCS6, COL5A3, GSN, SEMA3B, RAB5A, SLC35E4, COL16A1, ABHD4, JUNB, NDRG1, TOR1AIP1, IDH2, SERTAD1, CSRNP1, NPAS4, ZFP36, CDC42EP3, PPP1R14C, PRSS35, FOSB,
PDLIM4
